positive regulation of hindgut contraction (GO:0060450)
Mus musculus, miEAA, GO Annotations indirect mature

microRNAs (2):
mmu-miR-24-3p mmu-miR-17-3p
